microRNA set: induction of negative chemotaxis (GO:0050929)
Species: Homo sapiens
Database: miEAA, GO Annotations indirect mature

microRNAs (2):
hsa-miR-218-5p, hsa-miR-330-3p
